PRKD2 (protein kinase D2)
Homo sapiens, KEA3, PhosD.All library

Content: substrates predicted by PhosD

Predicted substrates (50):
ABL1, ABL2, ACTN2, AFDN, AKT1, ARHGEF2, AURKB, CAMK1, CASK, CDK4, CERT1, CSNK1A1, DST, DTNA, EGFR, ERBB2, ERBB3, GAB1, GAB2, GSK3B, LIMK1, MAP3K3, MAP3K5, MARK1, MARK2,
MARK3, MARK4, NBR1, NCS1, PAK1, PHLPP1, PKD1, PKD2, PLK3, PRKAA1, PRKCE, PRKCI, PRKD1, PRKD2, PRKDC, PTK2, PTPN3, RALGDS, SNTB2, SQSTM1, STK11, TAOK1, UTRN, WAS, WASL
